Relations of Homo sapiens SECISBP2L in curated interaction databases, through Pathway Commons

SECISBP2L interacts with ATF7IP (BIND) [PMID 15231748]; CAMK2A (BioGRID) [PMID 33961781]; CLEC16A (BioGRID) [PMID 36538041]; DAZL (BioGRID) [PMID 29395067]; DCAF4 (BioGRID) [PMID 37689310]; DYNLL1 (IntAct/BioGRID) [PMID 26496610, 33961781, 35271311]; DYNLL2 (IntAct/BioGRID) [PMID 25416956, 33961781]; FBLN5 (BioGRID) [PMID 33961781]; INSYN2A (IntAct/BioGRID) [PMID 28514442, 33961781]; LARP4B (BioGRID) [PMID 29395067]; PPP1CC (BioGRID) [PMID 30344098]; PRRC2A (BioGRID) [PMID 29395067]; PSG9 (IntAct/BioGRID) [PMID 26186194, 28514442, 33961781]; R3HDM2 (BioGRID) [PMID 29395067]; RAF1 (BioGRID) [PMID 36244648]; RAN (IntAct/BioGRID) [PMID 30021884]; RBMS1 (BioGRID) [PMID 29395067]; RMND5A (IntAct/BioGRID) [PMID 27173435]; SASH1 (BioGRID) [PMID 30480076]; SMAD3 (BIND) [PMID 15231748]; SMG7 (BioGRID) [PMID 29395067]; VIRMA (BioGRID) [PMID 29507755]; XPO1 (BioGRID) [PMID 26673895]; ZAR1L (BioGRID) [PMID 33961781]; ZYX (IntAct/BioGRID) [PMID 28514442, 33961781].